Organism: Homo sapiens
Source: Harmonizome dataset NURSA Protein Complexes
Set type: protein complex
Association: protein-protein complex associations by identification of protein in complex recovered using IP-MS
Measurement: protein complex by immuno-precipitation followed by mass spectrometry

Genes (27):
- TUBB4B (tubulin beta 4B class IVb)
- PRPF19 (pre-mRNA processing factor 19)
- TOP2A (DNA topoisomerase II alpha)
- ITPKB (inositol-trisphosphate 3-kinase B)
- PBRM1 (polybromo 1)
- NUCLEOLIN (nucleolin multifunctional protein)
- IKBKG (inhibitor of nuclear factor kappa B kinase regulatory subunit gamma)
- TUBB2A (tubulin beta 2A class IIa)
- TUBA1C (tubulin alpha 1c)
- HSP90AB1 (heat shock protein 90 alpha family class B member 1)
- HSPA6 (heat shock protein family A (Hsp70) member 6)
- TUBA3E (tubulin alpha 3e)
- UBA52 (ubiquitin A-52 residue ribosomal protein fusion product 1)
- HSPA1B (heat shock protein family A (Hsp70) member 1B)
- RSPH9 (radial spoke head component 9)
- TUBB (tubulin beta class I)
- HSP90AA1 (heat shock protein 90 alpha family class A member 1)
- NUDCD3 (NudC domain containing 3)
- FKBP5 (FKBP prolyl isomerase 5)
- EIF4A2 (eukaryotic translation initiation factor 4A2)
- HSPA8 (heat shock protein family A (Hsp70) member 8)
- PCMT1 (protein-L-isoaspartate (D-aspartate) O-methyltransferase)
- RPL8 (ribosomal protein L8)
- CDC37 (cell division cycle 37, HSP90 cochaperone)
- NFAT5 (nuclear factor of activated T cells 5)
- HSPA5 (heat shock protein family A (Hsp70) member 5)
- CDK11B (cyclin dependent kinase 11B)

Gene set: BL5752 (FKBP5)
